Organism: Danio rerio
Source: Gene Ontology annotations
Aspect: biological process
Evidence codes: IBA biological aspect of ancestor; IEA electronic annotation

Genes annotated directly (4):
- adra2c (adrenoceptor alpha 2C): involved in, IEA
- adra2db (adrenergic, alpha-2D-, receptor b): involved in, IEA
- chrm3a (cholinergic receptor, muscarinic 3a): involved in, IBA
- nmu (neuromedin U): involved in, IEA

Further genes annotated to more specific terms (7):
oxtrb spx si:ch211-202p1.5 calhm5.1 edn2 setd3 oxtra

GO term: regulation of smooth muscle contraction
Any process that modulates the frequency, rate or extent of smooth muscle contraction.
Identifier: GO:0006940
Parent terms: is a regulation of muscle contraction
Regulates: regulates smooth muscle contraction
Child terms with annotated genes: regulation of vascular associated smooth muscle contraction (1); positive regulation of smooth muscle contraction (6); regulation of uterine smooth muscle contraction (3); regulation of gastro-intestinal system smooth muscle contraction (1)
